# metallocarboxypeptidase activity

Organism: Gallus gallus
Source: Gene Ontology annotations
Aspect: molecular function
Evidence codes: IBA biological aspect of ancestor; IEA electronic annotation; ISS sequence or structural similarity

Catalysis of the hydrolysis of a single C-terminal amino acid residue from a polypeptide chain by a mechanism in which water acts as a nucleophile, one or two metal ions hold the water molecule in place, and charged amino acid side chains are ligands for the metal ions.

Genes annotated directly (1):
- AGTPBP1 (ATP/GTP binding protein 1): enables, IEA; ISS; IBA

Genes annotated directly: enables, IEA (14):
AGBL3 FOLH1 CPXM1 MATCAP1 AGBL1 A0A8V0YKJ6 CPB2 NAALAD2 VASH1 PREP VASH2 CPXM2 PRCP A0A8V1AEI1

Genes annotated directly: enables, IEA; IBA (13):
CPD CPZ CPN1 CPA1 CPA6 AGBL5 CPB1 CPA5 CPE CPA2 CPM CPO AGBL2

Shown not to apply (1):
- AEBP1 (AE binding protein 1): enables, IBA

Identifier: GO:0004181
Parent terms: is a carboxypeptidase activity; is a metalloexopeptidase activity
Child terms with annotated genes: tubulin-tyrosine carboxypeptidase activity (1)
